Canavalia ensiformis: curated Gene Ontology annotations
Source: UniProt-GOA
Evidence codes: EXP inferred from experiment; IDA direct assay

urea catabolic process (biological process, GO:0043419)
- P07374 (Urease): involved in, IDA PMID:26690979

alpha-mannosidase activity (molecular function, GO:0004559)
- C0HJB3 (Alpha-mannosidase): enables, EXP PMID:1156387; enables, EXP PMID:4973951; enables, EXP PMID:5145

cysteine-type endopeptidase activity (molecular function, GO:0004197)
- AEP1 (Legumain): enables, EXP PMID:8429028

identical protein binding (molecular function, GO:0042802)
- P50477 (Canavalin): enables, IDA PMID:8310056

lipid binding (molecular function, GO:0008289)
- JBURE-II (Urease 2): enables, EXP PMID:28892869

nickel cation binding (molecular function, GO:0016151)
- P07374: enables, IDA PMID:11696010

nutrient reservoir activity (molecular function, GO:0045735)
- P50477: enables, IDA PMID:8310056

urease activity (molecular function, GO:0009039)
- JBURE-II: enables, EXP PMID:21893219
- P07374: enables, EXP PMID:11696010

protein storage vacuole (cellular component, GO:0000326)
- C0HJB3: located in, EXP PMID:24221485

protein-containing complex (cellular component, GO:0032991)
- P50477: part of, IDA PMID:8310056
